Transcription factor: l(1)sc (lethal of scute)
Species: Drosophila melanogaster
Database: TFLink, small- and large-scale evidence

Targets (2):
ac ase
